# Ectopic thyroid

Organism: Homo sapiens
Source: Human Phenotype Ontology gene annotations

Mislocalised thyroid gland.

Genes with this phenotype in their diseases (4):
- KAT6B (lysine acetyltransferase 6B): Blepharophimosis-intellectual disability syndrome, SBBYS type (ORPHA:3047, frequent)
- LIFR (LIF receptor subunit alpha): Stüve-Wiedemann syndrome (ORPHA:3206, occasional)
- NKX2-5 (NK2 homeobox 5): hypothyroidism, congenital, nongoitrous, 5 (OMIM:225250, 3/4); Thyroid ectopia (ORPHA:95712, obligate)
- PAX8 (paired box 8): hypothyroidism, congenital, nongoitrous, 2 (OMIM:218700); Thyroid ectopia (ORPHA:95712, obligate)

Identifier: HP:0100028
Synonyms: Aberrant thyroid; Aberrant thyroid gland; Abnormal thyroid location; Ectopic thyroid gland; Heteropic thyroid gland
Parent terms: is a Thyroid dysgenesis
Child terms with annotated genes: Lingual thyroid (2)
